Charcot-Marie-Tooth disease axonal type 2X
Danio rerio, Alliance of Genome Resources disease annotations

A Charcot-Marie-Tooth disease type 2 that has material basis in homozygous or compound heterozygous mutation in the SPG11 gene on chromosome 15q21.

Identifier: DOID:0110176
Synonyms: Charcot-Marie-Tooth disease, autosomal recessive, type 2X; Charcot-Marie-Tooth disease, axonal, autosomal recessive, type 2X; CHARCOT-MARIE-TOOTH NEUROPATHY, TYPE 2X; CMT2X
Parent terms: is a Charcot-Marie-Tooth disease type 2; is a autosomal recessive disease
Evidence codes: IEA electronic annotation

Associated genes (1):
- spg11 (SPG11 vesicle trafficking associated, spatacsin): implicated via orthology, IEA based on SPG11 (Hsa)
